Gene set: Gastric_cancer_cell
Species: Homo sapiens
Database: Enrichr library Jensen TISSUES
Set type: genes or proteins expressed in a tissue or cell type
Resource: http://tissues.jensenlab.org/

Genes (14):
- CTAG2 (cancer/testis antigen 2)
- TERT (telomerase reverse transcriptase)
- PLAAT4 (phospholipase A and acyltransferase 4)
- EIF3K (eukaryotic translation initiation factor 3 subunit K)
- CASP9 (caspase 9)
- FGFR2 (fibroblast growth factor receptor 2)
- JMJD6 (jumonji domain containing 6, arginine demethylase and lysine hydroxylase)
- TMTC1 (transmembrane O-mannosyltransferase targeting cadherins 1)
- TC2N (tandem C2 domains, nuclear)
- DHX40 (DEAH-box helicase 40)
- C14orf39 (chromosome 14 open reading frame 39)
- DDX27 (DEAD-box helicase 27)
- PTPN23 (protein tyrosine phosphatase non-receptor type 23)
- TACC1 (transforming acidic coiled-coil containing protein 1)
